# Rpt4

Organism: Drosophila melanogaster
Source: FlyEnrichr library GO Molecular Function 2018
Set type: genes annotated to a Gene Ontology molecular function

Genes (89):
- Kat60 (Katanin 60)
- Rpt4R (Regulatory particle triple-A ATPase 4-related)
- ATPsynCF6L (ATP synthase, coupling factor 6-like)
- Klp3A (Kinesin-like protein at 3A)
- Rpt2 (Regulatory particle triple-A ATPase 2)
- Arl1 (ADP ribosylation factor-like 1)
- CG30054 (uncharacterized protein)
- Rab26 (Rab26)
- ath (athos)
- Torsin (torsin)
- Rab30 (Rab30)
- Rab21 (Rab21)
- Rab9Fb (Rab at 9Fb)
- Septin1 (Septin 1)
- ncd (non-claret disjunctional)
- Klp98A (Kinesin-like protein at 98A)
- Marf (Mitochondrial assembly regulatory factor)
- spn-E (spindle E)
- neb (nebbish)
- Hsp70Bbb (Heat shock protein 70 Bbb)
- Ddx1 (Dead-box-1)
- spas (spastin)
- Rab11 (Rab11)
- CG6418 (uncharacterized protein)
- Septin4 (Septin 4)
- Ras85D (Ras oncogene at 85D)
- tst (twister)
- CG11403 (uncharacterized protein)
- Septin5 (Septin 5)
- Kif3C (Kinesin family member 3C)
- Gyc88E (Guanylyl cyclase at 88E)
- comt (comatose)
- Mtl (Mig-2-like)
- Rpt1 (Regulatory particle triple-A ATPase 1)
- CG31495 (uncharacterized protein)
- smid (smallminded)
- Rab19 (Rab19)
- Klp61F (Kinesin-like protein at 61F)
- mus301 (mutagen-sensitive 301)
- Chd1 (Chromodomain-helicase-DNA-binding protein 1)
- CG32344 (uncharacterized protein)
- kz (kurz)
- Rheb (Ras homolog enriched in brain)
- Dcr-2 (Dicer-2)
- Ran-like (Ran-like)
- Chd3 (Chd3)
- CenG1A (Centaurin gamma 1A)
- Pms2 (Pms2)
- Marcal1 (Marcal1)
- Pex6 (Peroxin 6)
- Rab10 (Rab10)
- Rab14 (Rab14)
- Arl5 (ADP-ribosylation factor-like 5)
- Rab23 (Rab23)
- Arl2 (ADP ribosylation factor-like 2)
- ODA-Dnal1 (Outer dynein arm dynein axonemal light chain 1)
- CG32318 (uncharacterized protein)
- CG17760 (uncharacterized protein)
- Arf6 (ADP ribosylation factor 6)
- Opa1 (Optic atrophy 1)
- CG7728 (uncharacterized protein)
- CG3225 (uncharacterized protein)
- CG8915 (uncharacterized protein)
- Nsf2 (N-ethylmaleimide-sensitive factor 2)
- Drp1 (Dynamin related protein 1)
- bgcn (benign gonial cell neoplasm)
- mIF2 (mitochondrial translation initiation factor 2)
- Miro (Mitochondrial Rho)
- Cdc42 (Cell division cycle 42)
- Rab9Fa (Rab at 9Fa)
- CG42249 (uncharacterized protein)
- Pex1 (Peroxin 1)
- CG10793 (uncharacterized protein)
- Sar1 (Secretion-associated Ras-related 1)
- Rab40 (Rab40)
- eEF1alpha2 (eukaryotic translation elongation factor 1 alpha 2)
- Blm (Bloom syndrome helicase)
- RagA-B (Ras-related GTP binding A/B)
- Klp64D (Kinesin-like protein at 64D)
- Rpt6R (Regulatory particle triple-A ATPase 6-related)
- Septin2 (Septin 2)
- Arl6 (ADP ribosylation factor-like 6)
- Rab18 (Rab18)
- dom (domino)
- CG5776 (uncharacterized protein)
- PolQ (DNA polymerase theta)
- cos (costa)
- zip (zipper)
- Rab27 (Rab27)
